Kinase: MAPK15 (mitogen-activated protein kinase 15)
Organism: Homo sapiens
Source: KEA3, PhosD.All library
Content: substrates predicted by PhosD

Predicted substrates (227):
ABI1, ABL1, ACTN1, AMPH, ARHGEF7, ASAP1, ASCC2, ATF1, ATF2, ATF3, ATF4, AXL, BACH2, BATF, BATF3, BCAR1, BLK, BLNK, BRCA1, BTK, CAMK2B, CAPN1, CBL, CBLB, CBLC,
CD2AP, CDH10, CDK2, CDK3, CDK4, CDKL2, CEBPA, CEBPE, CEBPG, CHD3, COP1, COPS2, COPS3, COPS4, COPS5, COPS6, CREB1, CREB3, CREB5, CRK, CRKL, CSF1R, CSK, CSNK2A1, CSNK2A2,
CUL1, CUL2, CUL3, CUL4A, CUL4B, CUL5, DBNL, DCUN1D1, DDIT3, EGFR, EIF3A, EIF3E, EPHA2, EPHA8, EPHB1, EPHB4, ERBB2, ERG, ETS1, ETS2, FGFR2, FGR, FLT1, FLT3, FNBP1,
FOS, FOSL1, FOSL2, FOXI1, FYB1, FYN, GPS1, GRAP2, GRB10, GRB2, GRB7, GSK3B, GTF2E2, GTF2F1, GTF2F2, HCK, HCLS1, IGF1R, IKBKB, INPP5D, INPPL1, INSR, IRAK1, IRF1, IRF5,
IRF8, ITK, ITSN1, ITSN2, JDP2, JUN, JUND, KDM2B, KDR, KIT, KMT2C, KSR2, LARP4, LCK, LCP2, LRRK1, LTK, LYN, MACF1, MAFB, MAP2K4, MAP2K7, MAP3K1, MAP3K11, MAPK1,
MAPK10, MAPK12, MAPK14, MAPK15, MAPK3, MAPK6, MAPK7, MAPK8, MAPK9, MAPKAPK3, MAPKAPK5, MET, MNAT1, MOK, MST1R, MYO1E, NCK1, NCK2, NFE2L1, NFE2L2, NTRK1, NTRK3, OSTF1, PAX5, PDGFRA,
PDGFRB, PHF14, PIAS4, PIK3CA, PIK3CB, PIK3R1, PIK3R2, PLCG1, PML, PRKCA, PRKCQ, PRKD1, PRKDC, PSMD11, PTK2, PTK2B, PTPN11, PTPN6, RAD23B, RBBP6, RBX1, RET, RNF138, RNF187, RPA2,
RPS6KA2, RPS6KC1, RSF1, S100A10, SAMHD1, SH2B2, SH3BP2, SH3GL2, SH3GL3, SH3KBP1, SHC1, SHC3, SLA, SLA2, SNRK, SNX18, SORBS1, SORBS2, SORBS3, SPI1, SPIB, SPTA1, SPTAN1, SRC, STAP2,
STAT1, STAT3, STAT4, STAT5A, STAT5B, STAT6, STK40, SYK, TDP2, TEK, TNS4, TP63, TRAF2, TRAF4, TRAF6, TRIB3, TRIM21, TRIM8, TTC3, TYK2, UBASH3A, UBASH3B, VAV1, VAV2, VRK1,
YES1, ZAP70
